# HIC1 (HIC ZBTB transcriptional repressor 1)

Organism: Homo sapiens
Source: ChEA3 tissue library, ovary
Content: genes co-expressed with the factor in samples of this tissue

Co-expressed genes (300):
ANAPC2, ENG, MED16, PIGL, SIPA1, SMTN, CTU2, RARA, CORO7, NCOR2, ANKRD11, ROBO4, WWP2, TFEB, PREX1, TSPAN4, ADCY7, DPP9, WNT4, NRROS, FBXW5, ZNF710, TLE5, RNH1, CCM2,
MAD1L1, MAP1S, RP11-452G18.1, FHIP2B, TRPM2, VPS51, PNCK, CSK, DGKZ, TWF2, CLEC11A, FZR1, RTEL1-TNFRSF6B, IGHD, RIN3, RBM14-RBM4, TIE1, TMEM39B, ABCG1, CYBC1, SART1, PEAR1, GPR68, NOTCH1, SETD1B,
STAB1, PPP2R3B, GPN2, RNPEPL1, ARHGEF1, C19orf48P, SNED1, OAF, MCM5, POLR3E, RNF123, DUS3L, SNX8, FMNL3, NELFB, PNPLA6, RCN3, JMJD4, NHERF2, ANKRD13D, JMJD7-PLA2G4B, ARFRP1, RPS6KA4, LIMS2, AC016739.2,
AMDHD2, RABEP2, DHX30, SAMD11P1, TCIRG1, GRK2, SETD1A, TOR4A, ZDHHC8, FCGR2A, SH2D3C, DNAJC5, GMIP, RAC2, HRAS, PEX16, TECPR1, PDGFRB, ISM1, TPCN2, TRMT61A, WIPI2, PTDSS2, QTGAL, NTSR1,
POU2F2, HDAC5, HDAC10, NT5DC2, BOP1, TRABD, ADAMTS10, DAPK3, SCAMP4, FAM8A4P, DVL1, IFFO1, GMPPB, MYO9B, POLM, VN2R17P, TNK2, SHANK3, TBC1D22A, MICAL1, SMARCB1, CTB-10G5.1, SHROOM1, FAM120A2P, RP11-103C3.2,
GPR18, CORO1B, BRWD3, ABI3, TOR2A, IGFBP4, RP1-196A12.1, CREBBP, TBC1D10C, USP20, GID4, CTC1, PLEKHG5, LLGL1, CNN2P4, OGFR, CARD9, DCAF15, ABCA2, MEF2D, FMNL1, ZNF385A, HCLS1, RBM14, RP4-659I19.1,
NOSIP, ZNF75A, CD93, MOB2, CD164L2, VEGFB, MICALL2, TELO2, AKNA, FUT2BP, COX8C, GAK, YJU2, FAM50B, FBLN2, TNS2, VPS18, RP11-96J19.4, CTD-3187F8.15, LRRC25, NPEPL1, CCDC157, RXRA, SBF1, TNFRSF1A,
OR7E100P, TEDC1, SLC19A1, PGAP6, SDCBP2P1, LRP5, ADAMTS2, AC004985.12, CD99L2, RAD9A, RAB24, KLHL21, CCDC88C, ALDH16A1, BICD2, TMEM204, INKA1, PDLIM2, BAX, SNHG33, GIT1, PTPN23, FPGS, MN1, WBP2NL,
MAP3K11, B4GALT7, IKBKG, SLC35C1, CTDSP1, BRF1, ZC3H4, MIB2, POLD1, PGS1, SYNE3, KDM2B, BTBD2, EXOC3, ADGRA2, DLL4, KDM4B, TTYH3, ABTB1, TNFRSF14, ARHGAP45, REXO1, KLF2, RANGAP1, NAA60,
D2HGDH, RP6-191P20.3, G0S2, PPP6R2, WFS1, ITGB2, MRPL53, NOD1, FLCN, CAMTA2, APLNR, RP11-511I11.1, ABHD17AP5, PACS2, DTX2P1, TTLL12, MLXIP, PLEKHM2, HTRA3, ZNF335, AP2A2, WDFY4, PPP1R37, NTMT1, SGSH,
DNAAF5, CCDC85C, RASSF1, ARFGAP1, EMP3, ADAMTSL2, PCNX3, CDH23, CPXM2, ZMIZ1, FREY1, EHMT1, NBEAL2, APBA3, AEBP1, AGAP2, MYOM3, MAP4K2, PFAS, ENGASE, DOCK6, AP2A1, FOXO3B, SAFB2, CSKMT,
LZTR1, PLEKHO2, SPHK2, SCARF1, ZSCAN25, SACK1C, AP1M1, NCKIPSD, LRFN1, TOM1, GET4, YTHDF2P1, HHIPL1, MYO1G, FGD2, INTS1, VWF, C1orf159, AC092718.1, FBXL14, NAGPA, TYMP, ATP13A1, GRPEL2P2, ATP13A2
